# Nucleus Pulposus cell:Intervertebral Disc

Organism: Homo sapiens
Source: Enrichr library CellMarker Augmented 2021
Set type: marker genes of a cell type
Resource: http://biocc.hrbmu.edu.cn/CellMarker/

Genes (100):
- GLI2 (GLI family zinc finger 2)
- NR2F1 (nuclear receptor subfamily 2 group F member 1)
- TBX2 (T-box transcription factor 2)
- ADAMTS2 (ADAM metallopeptidase with thrombospondin type 1 motif 2)
- BMPER (BMP binding endothelial regulator)
- UACA (uveal autoantigen with coiled-coil domains and ankyrin repeats)
- HOXD8 (homeobox D8)
- GLIS1 (GLIS family zinc finger 1)
- WNT5A (Wnt family member 5A)
- PYGO1 (pygopus family PHD finger 1)
- SLCO2A1 (solute carrier organic anion transporter family member 2A1)
- TMEM100 (transmembrane protein 100)
- CACNA2D1 (calcium voltage-gated channel auxiliary subunit alpha2delta 1)
- PARD3B (par-3 family cell polarity regulator beta)
- CDH11 (cadherin 11)
- SNAI2 (snail family transcriptional repressor 2)
- LMOD1 (leiomodin 1)
- RNF150 (ring finger protein 150)
- PHLDB1 (pleckstrin homology like domain family B member 1)
- GUCY1A2 (guanylate cyclase 1 soluble subunit alpha 2)
- BOC (BOC cell adhesion associated, oncogene regulated)
- SULF1 (sulfatase 1)
- COL5A1 (collagen type V alpha 1 chain)
- TCF21 (transcription factor 21)
- COLEC12 (collectin subfamily member 12)
- LAMA4 (laminin subunit alpha 4)
- FBN1 (fibrillin 1)
- FOXF1 (forkhead box F1)
- LIFR (LIF receptor subunit alpha)
- ITGA8 (integrin subunit alpha 8)
- ARHGAP20 (Rho GTPase activating protein 20)
- PAX1 (paired box 1)
- FNDC1 (fibronectin type III domain containing 1)
- MYOCD (myocardin)
- GNG12 (G protein subunit gamma 12)
- TBX5 (T-box transcription factor 5)
- COL14A1 (collagen type XIV alpha 1 chain)
- LIMCH1 (LIM and calponin homology domains 1)
- FAM13C (family with sequence similarity 13 member C)
- IGFBP5 (insulin like growth factor binding protein 5)
- PDLIM3 (PDZ and LIM domain 3)
- WNT2 (Wnt family member 2)
- COL1A1 (collagen type I alpha 1 chain)
- SEMA6D (semaphorin 6D)
- COL12A1 (collagen type XII alpha 1 chain)
- FIBIN (fin bud initiation factor homolog)
- PAMR1 (peptidase domain containing associated with muscle regeneration 1)
- ENOX1 (ecto-NOX disulfide-thiol exchanger 1)
- FZD4 (frizzled class receptor 4)
- SMAD9 (SMAD family member 9)
- COL6A3 (collagen type VI alpha 3 chain)
- FOXF2 (forkhead box F2)
- FSTL1 (follistatin like 1)
- PRRX1 (paired related homeobox 1)
- CALD1 (caldesmon 1)
- RBMS3 (RNA binding motif single stranded interacting protein 3)
- LUM (lumican)
- COL3A1 (collagen type III alpha 1 chain)
- PDZRN3 (PDZ domain containing ring finger 3)
- SLIT2 (slit guidance ligand 2)
- GLI3 (GLI family zinc finger 3)
- MYO10 (myosin X)
- PARVA (parvin alpha)
- HOXB13 (homeobox B13)
- EML1 (EMAP like 1)
- COL4A2 (collagen type IV alpha 2 chain)
- RUNX1T1 (RUNX1 partner transcriptional co-repressor 1)
- TANC1 (tetratricopeptide repeat, ankyrin repeat and coiled-coil containing 1)
- COL6A1 (collagen type VI alpha 1 chain)
- C1QTNF1 (C1q and TNF related 1)
- BGN (biglycan)
- EDNRA (endothelin receptor type A)
- MSX1 (msh homeobox 1)
- PRKG1 (protein kinase cGMP-dependent 1)
- TMEM47 (transmembrane protein 47)
- FBLN1 (fibulin 1)
- TBX3 (T-box transcription factor 3)
- HOXD10 (homeobox D10)
- TJP1 (tight junction protein 1)
- ADAMTSL1 (ADAMTS like 1)
- ANTXR1 (ANTXR cell adhesion molecule 1)
- PKNOX2 (PBX/knotted 1 homeobox 2)
- LRCH2 (leucine rich repeats and calponin homology domain containing 2)
- ANGPTL2 (angiopoietin like 2)
- PRKD1 (protein kinase D1)
- BNC2 (basonuclin zinc finger protein 2)
- ADAMTS1 (ADAM metallopeptidase with thrombospondin type 1 motif 1)
- PRDM6 (PR/SET domain 6)
- SVEP1 (sushi, von Willebrand factor type A, EGF and pentraxin domain containing 1)
- EGFLAM (EGF like, fibronectin type III and laminin G domains)
- PDGFRA (platelet derived growth factor receptor alpha)
- HOXD9 (homeobox D9)
- PLAT (plasminogen activator, tissue type)
- PCDH7 (protocadherin 7)
- NR2F2 (nuclear receptor subfamily 2 group F member 2)
- PDE10A (phosphodiesterase 10A)
- DCN (decorin)
- COL4A1 (collagen type IV alpha 1 chain)
- DDR2 (discoidin domain receptor tyrosine kinase 2)
- CCDC3 (coiled-coil domain containing 3)
